Organism: Homo sapiens
Source: miEAA, NPInter mature

microRNAs (8):
- hsa-miR-16-1-3p
- hsa-miR-424-5p
- hsa-miR-503-3p
- hsa-miR-497-3p
- hsa-miR-103a-2-5p
- hsa-miR-125b-5p
- hsa-miR-195-3p
- hsa-miR-15b-5p

microRNA set: RNH1
